Organism: Homo sapiens
Source: DisGeNET, all sources
Class: Finding

Score 0.1 to 0.3 (23):
- APC (APC regulator of Wnt signaling pathway)
- BMPR1B (bone morphogenetic protein receptor type 1B)
- COL11A2 (collagen type XI alpha 2 chain)
- EVC (EvC ciliary complex subunit 1)
- FGFR2 (fibroblast growth factor receptor 2)
- FLNA (filamin A)
- GLI1 (GLI family zinc finger 1)
- HOXA13 (homeobox A13)
- LRP4 (LDL receptor related protein 4)
- ROR2 (ROR family WNT receptor 2)
- PAX3 (paired box 3)
- PITX1 (paired like homeodomain 1)
- MAP3K7 (mitogen-activated protein kinase kinase kinase 7)
- GDF5 (growth differentiation factor 5)
- NOG (noggin)
- MACROH2A1 (macroH2A.1 histone)
- DYNC2LI1 (dynein cytoplasmic 2 light intermediate chain 1)
- SALL4 (spalt like transcription factor 4)
- SMOC1 (SPARC related modular calcium binding 1)
- NXN (nucleoredoxin)
- EVC2 (EvC ciliary complex subunit 2)
- ESCO2 (establishment of sister chromatid cohesion N-acetyltransferase 2)
- BHLHA9 (basic helix-loop-helix family member a9)

Disease: Synostosis of carpal bones
UMLS: C1836193
